Organism: Arabidopsis thaliana
Source: miEAA, miRBase Family precursor

microRNAs (1):
- ath-MIR472

microRNA set: MIR482
